Set: MP_ABNORMAL_SMALL_INTESTINE_PLACEMENT
Species: Mus musculus
Database: MSigDB 2026.2.Mm, Mammalian Phenotype Ontology
Description: different location or arrangement of the small intestinal tract
Exact source: MP:0000497

Members (6):
- Tent5c (terminal nucleotidyltransferase 5C)
- Pdx1 (pancreatic and duodenal homeobox 1)
- Psph (phosphoserine phosphatase)
- Clmp (CXADR-like membrane protein)
- Chtop (chromatin target of PRMT1)
- Adcy9 (adenylate cyclase 9)
